# ventral midline development (GO:0007418)

Organism: Drosophila melanogaster
Source: FlyEnrichr library GO Biological Process GeneRIF
Set type: genes linked to the term through PubMed papers that mention both

Genes (10):
- NetB (Netrin-B)
- Egfr (Epidermal growth factor receptor)
- sbr (small bristles)
- shg (shotgun)
- Ppt1 (Palmitoyl-protein thioesterase 1)
- NetA (Netrin-A)
- mirr (mirror)
- mud (mushroom body defect)
- D (Dichaete)
- mid (midline)
